# ETV1 (ETS variant transcription factor 1) (part 1 of 3)

Organism: Homo sapiens
Source: TFLink, small- and large-scale evidence

Targets (10274):
A2M, AAAS, AACS, AADAT, AAGAB, AAK1, AAMDC, AAMP, AAR2, AARS1, AARS2, AARSD1, AATF, ABAT, ABCA1, ABCA10, ABCA3, ABCA5, ABCA7, ABCB10, ABCB7, ABCB8, ABCB9, ABCC1, ABCC10,
ABCC11, ABCC12, ABCC3, ABCC4, ABCC5, ABCC8, ABCD1, ABCD3, ABCD4, ABCE1, ABCF1, ABCF3, ABCG1, ABCG2, ABHD11, ABHD12, ABHD13, ABHD14A, ABHD14A-ACY1, ABHD14B, ABHD15, ABHD16A, ABHD17A, ABHD17C, ABHD18,
ABHD2, ABHD3, ABHD5, ABI1, ABI2, ABITRAM, ABL1, ABLIM1, ABLIM3, ABR, ABRAXAS1, ABRAXAS2, ABT1, ABTB1, ABTB2, ABTB3, ACAA1, ACAA2, ACACA, ACAD10, ACAD11, ACADL, ACADM, ACADS, ACADSB,
ACADVL, ACAP2, ACAP3, ACAT2, ACBD3, ACBD5, ACBD6, ACBD7, ACCS, ACD, ACE, ACER2, ACER3, ACHE, ACIN1, ACKR2, ACKR3, ACLY, ACO2, ACOT11, ACOT13, ACOT4, ACOT6, ACOT7, ACOT8,
ACOX1, ACOX3, ACOXL, ACP1, ACP2, ACP5, ACSF3, ACSL3, ACSS1, ACSS2, ACSS3, ACTA2, ACTB, ACTG1, ACTL8, ACTMAP, ACTN1, ACTN2, ACTN3, ACTN4, ACTR1B, ACTR2, ACTR3, ACTR3B, ACTR3C,
ACTR6, ACTR8, ACVR1, ACVR2A, ACVR2B, ACVRL1, ACY1, ACYP1, ACYP2, ADA, ADAM10, ADAM15, ADAM17, ADAM19, ADAM22, ADAM28, ADAM8, ADAM9, ADAMTS1, ADAMTS12, ADAMTS14, ADAMTS17, ADAMTS19, ADAMTS3, ADAMTS4,
ADAMTS6, ADAMTS7, ADAMTS8, ADAMTS9, ADAMTSL1, ADAMTSL3, ADAMTSL5, ADAP1, ADAP2, ADAR, ADARB1, ADAT1, ADAT2, ADAT3, ADCK1, ADCK2, ADCK5, ADCY1, ADCY3, ADCY6, ADCY7, ADCY9, ADD1, ADD3, ADGRA2,
ADGRB3, ADGRE2, ADGRE3, ADGRE5, ADGRF3, ADGRF5, ADGRG1, ADGRG3, ADGRG6, ADGRL1, ADGRL2, ADGRL3, ADH5, ADHFE1, ADIPOR1, ADIPOR2, ADIRF, ADK, ADM, ADM2, ADNP, ADO, ADORA2A, ADPGK, ADPRHL1,
ADPRM, ADPRS, ADRA1D, ADRA2C, ADRB1, ADRM1, ADSL, ADSS2, ADTRP, AEBP1, AEBP2, AEN, AFAP1, AFDN, AFF1, AFF3, AFF4, AFG1L, AFG2A, AFG2B, AFG3L2, AFTPH, AGA, AGAP1, AGAP3,
AGBL2, AGBL5, AGER, AGFG1, AGGF1, AGK, AGL, AGO1, AGO2, AGO3, AGO4, AGPAT1, AGPAT3, AGPAT5, AGPS, AGRN, AHCTF1, AHCY, AHCYL1, AHCYL2, AHDC1, AHI1, AHNAK, AHNAK2, AHR,
AHRR, AHSA1, AHSA2P, AIDA, AIFM1, AIFM2, AIG1, AIMP1, AIMP2, AIP, AIPL1, AIRIM, AJAP1, AJUBA, AK2, AK3, AK4, AK5, AK6, AK9, AKAP1, AKAP10, AKAP11, AKAP12, AKAP17A,
AKAP3, AKAP7, AKAP8, AKAP9, AKIP1, AKIRIN1, AKIRIN2, AKNA, AKNAD1, AKR1A1, AKR1B1, AKR1D1, AKR1E2, AKT1, AKT1S1, AKT3, AKTIP, ALAD, ALCAM, ALDH16A1, ALDH18A1, ALDH1A2, ALDH1A3, ALDH1B1, ALDH3A1,
ALDH3A2, ALDH3B2, ALDH5A1, ALDH7A1, ALDOA, ALG1, ALG10, ALG10B, ALG11, ALG12, ALG13, ALG14, ALG3, ALG5, ALG6, ALG8, ALK, ALKAL2, ALKBH1, ALKBH2, ALKBH3, ALKBH4, ALKBH6, ALKBH7, ALKBH8,
ALMS1, ALOX12, ALOX12B, ALOXE3, ALPK1, ALPL, ALS2, ALYREF, AMACR, AMBP, AMDHD1, AMDHD2, AMER1, AMFR, AMIGO1, AMIGO2, AMN1, AMOTL1, AMOTL2, AMPD2, AMPD3, AMZ1, ANAPC1, ANAPC11, ANAPC13,
ANAPC15, ANAPC16, ANAPC2, ANAPC4, ANAPC5, ANG, ANGEL1, ANGEL2, ANGPTL4, ANGPTL6, ANK1, ANK2, ANK3, ANKAR, ANKEF1, ANKFN1, ANKH, ANKHD1, ANKHD1-EIF4EBP3, ANKIB1, ANKLE2, ANKMY1, ANKMY2, ANKRA2, ANKRD1,
ANKRD10, ANKRD11, ANKRD12, ANKRD13A, ANKRD13B, ANKRD13C, ANKRD13C-DT, ANKRD13D, ANKRD16, ANKRD17, ANKRD18A, ANKRD18B, ANKRD20A3P, ANKRD20A4P, ANKRD22, ANKRD23, ANKRD24, ANKRD28, ANKRD31, ANKRD33, ANKRD34A, ANKRD34B, ANKRD36, ANKRD37, ANKRD39,
ANKRD40, ANKRD40CL, ANKRD42, ANKRD44, ANKRD45, ANKRD46, ANKRD52, ANKRD54, ANKRD60, ANKRD65, ANKS1A, ANKS1B, ANKS3, ANKS6, ANKUB1, ANKZF1, ANLN, ANO10, ANO3, ANO6, ANO7, ANO8, ANO9, ANP32A, ANP32B,
ANP32E, ANPEP, ANTKMT, ANTXR1, ANTXR2, ANXA10, ANXA11, ANXA2, ANXA2R, ANXA3, ANXA4, ANXA5, ANXA6, ANXA9, AOPEP, AP1AR, AP1B1, AP1G1, AP1G2, AP1M1, AP1M2, AP1S2, AP1S3, AP2A1, AP2B1,
AP2M1, AP2S1, AP3B1, AP3B2, AP3D1, AP3M1, AP3M2, AP3S1, AP3S2, AP4B1, AP4E1, AP4M1, AP4S1, AP5B1, AP5M1, AP5S1, AP5Z1, APAF1, APBA1, APBA2, APBA3, APBB1IP, APBB2, APBB3, APC,
APC2, APEH, APEX1, APEX2, APH1A, APH1B, APLN, APLNR, APLP2, APMAP, APOA2, APOBEC3B, APOBR, APOC2, APOD, APOL2, APOL3, APOLD1, APOM, APOO, APP, APPBP2, APPL1, APPL2, APRT,
APTX, AQP3, AQP5, AQP7, AQR, AR, ARAP1, ARAP2, ARAP3, ARB2A, ARC, ARCN1, AREG, AREL1, ARF1, ARF3, ARF4, ARF5, ARF6, ARFGAP1, ARFGEF1, ARFGEF2, ARFGEF3, ARFIP1, ARFIP2,
ARFRP1, ARGLU1, ARHGAP1, ARHGAP10, ARHGAP11A, ARHGAP11B, ARHGAP12, ARHGAP18, ARHGAP19, ARHGAP20, ARHGAP21, ARHGAP22, ARHGAP23, ARHGAP25, ARHGAP26, ARHGAP28, ARHGAP31, ARHGAP32, ARHGAP33, ARHGAP35, ARHGAP4, ARHGAP40, ARHGAP42, ARHGAP45, ARHGAP5,
ARHGAP6, ARHGAP8, ARHGDIA, ARHGDIB, ARHGDIG, ARHGEF1, ARHGEF10, ARHGEF11, ARHGEF12, ARHGEF16, ARHGEF17, ARHGEF18, ARHGEF19, ARHGEF2, ARHGEF25, ARHGEF26, ARHGEF28, ARHGEF3, ARHGEF37, ARHGEF38, ARHGEF39, ARHGEF4, ARHGEF7, ARID1A, ARID1B,
ARID2, ARID3A, ARID3B, ARID4A, ARID4B, ARID5A, ARID5B, ARIH1, ARIH2, ARK2C, ARK2N, ARL13B, ARL14, ARL14EP, ARL15, ARL16, ARL2, ARL2-SNX15, ARL2BP, ARL4A, ARL5B, ARL6, ARL6IP4, ARL6IP5, ARL6IP6,
ARL8A, ARL8B, ARMC1, ARMC10, ARMC12, ARMC5, ARMC6, ARMC7, ARMC9, ARMCX2, ARMCX5, ARMH1, ARMH3, ARMH4, ARNT2, ARPC1A, ARPC1B, ARPC2, ARPC3, ARPC4, ARPC4-TTLL3, ARPC5, ARPC5L, ARPIN, ARPIN-AP3S2,
ARPP19, ARRB1, ARRDC1, ARRDC2, ARRDC3, ARRDC4, ARSA, ARSB, ARSD, ARSI, ARSK, ART1, ART3, ARTN, ARV1, ARVCF, ASAH1, ASAH2B, ASAP1, ASAP2, ASAP3, ASB1, ASB3, ASB4, ASB6,
ASB8, ASCC1, ASCC2, ASCC3, ASF1A, ASF1B, ASH1L, ASH2L, ASIC1, ASIC3, ASL, ASNS, ASPH, ASPHD1, ASPHD2, ASPM, ASPN, ASPNAT, ASPSCR1, ASS1, ASTE1, ASTN2, ASXL1, ASXL2, ATAD1,
ATAD2, ATAD2B, ATAD5, ATAT1, ATE1, ATF1, ATF3, ATF4, ATF5, ATF6, ATF6B, ATF7, ATF7-NPFF, ATF7IP2, ATG101, ATG12, ATG13, ATG14, ATG16L1, ATG16L2, ATG3, ATG4A, ATG4B, ATG4C, ATG4D,
ATG5, ATG7, ATG9A, ATIC, ATL1, ATL2, ATM, ATMIN, ATN1, ATOH8, ATOSA, ATOSB, ATP10D, ATP11A, ATP11B, ATP11C, ATP13A1, ATP13A2, ATP13A3, ATP13A4, ATP1A3, ATP1B1, ATP1B3, ATP23, ATP2A2,
ATP2A3, ATP2B1, ATP2B2, ATP2B4, ATP2C1, ATP5F1A, ATP5F1B, ATP5F1C, ATP5F1D, ATP5F1E, ATP5MC1, ATP5MC2, ATP5ME, ATP5MG, ATP5MJ, ATP5MK, ATP5PB, ATP5PD, ATP5PF, ATP6AP1, ATP6AP1L, ATP6V0A1, ATP6V0A2, ATP6V0B, ATP6V0C,
ATP6V0D1, ATP6V0E2, ATP6V1A, ATP6V1C2, ATP6V1D, ATP6V1E1, ATP6V1E2, ATP6V1G2, ATP6V1G2-DDX39B, ATP6V1H, ATP7A, ATP8A1, ATP8B1, ATP8B2, ATP8B4, ATP9B, ATPAF2, ATPSCKMT, ATR, ATRAID, ATXN1, ATXN10, ATXN1L, ATXN2, ATXN2L,
ATXN3, ATXN7, ATXN7L1, ATXN7L3, ATXN7L3B, AUNIP, AUP1, AURKAIP1, AURKB, AURKC, AVEN, AVL9, AVPI1, AVPR1A, AVPR1B, AXDND1, AXIN1, AXL, AZI2, AZIN1, AZIN2, B2M, B3GALNT1, B3GALNT2, B3GALT4,
B3GALT6, B3GAT1, B3GAT3, B3GLCT, B3GNT2, B3GNT3, B3GNT5, B4GALNT1, B4GALNT3, B4GALT1, B4GALT6, B4GALT7, B4GAT1, B9D1, BAALC, BABAM1, BABAM2, BACE1, BACE2, BACH1, BACH2, BAD, BAG1, BAG3, BAG4,
BAG5, BAG6, BAHCC1, BAHD1, BAIAP2, BAIAP2L1, BAIAP3, BAK1, BANF1, BANK1, BANP, BAP1, BAP18, BARHL1, BARX1, BARX2, BASP1, BATF2, BATF3, BAX, BAZ1B, BAZ2A, BAZ2B, BBC3, BBIP1,
BBLN, BBOF1, BBS10, BBS12, BBS2, BBS4, BBS5, BBS9, BCAM, BCAP29, BCAP31, BCAR1, BCAR3, BCAS1, BCAS2, BCAS4, BCAT1, BCAT2, BCCIP, BCDIN3D, BCHE, BCKDHA, BCKDHB, BCKDK, BCL10,
BCL11A, BCL2, BCL2L1, BCL2L12, BCL2L13, BCL2L2, BCL3, BCL6, BCL7B, BCL7C, BCL9, BCL9L, BCLAF1, BCORL1, BCR, BCS1L, BDNF, BECN1, BEGAIN, BEND3, BEND4, BEND5, BEND6, BEST3, BET1L,
BEX4, BFAR, BFSP1, BGLAP, BHLHA15, BHLHA9, BHLHE40, BHLHE41, BICD1, BICD2, BICDL1, BICDL2, BICRA, BICRAL, BID, BIN1, BIN3, BIRC2, BIRC3, BIRC6, BIVM, BKGD, BLCAP, BLM, BLNK,
BLOC1S1, BLOC1S2, BLOC1S4, BLOC1S5, BLOC1S5-TXNDC5, BLOC1S6, BLTP2, BLVRA, BLZF1, BMAL1, BMI1, BMP1, BMP2K, BMP4, BMP8B, BMPER, BMPR1A, BMPR2, BMS1, BMX, BNC2, BNIP1, BNIP2, BNIP3, BNIP3L,
BOD1, BOD1L1, BOLA1, BOLA3, BOP1, BORA, BORCS5, BORCS7, BORCS7-ASMT, BORCS8, BPGM, BPHL, BPI, BPNT2, BPTF, BRAF, BRAP, BRAT1, BRCA1, BRCA2, BRCC3, BRD2, BRD3, BRD3OS, BRD4,
BRD7, BRD9, BRF1, BRF2, BRI3, BRI3BP, BRINP1, BRINP2, BRINP3, BRIP1, BRIX1, BRME1, BRMS1, BROX, BRPF1, BRPF3, BRSK1, BRSK2, BRWD1, BRWD3, BSCL2, BSDC1, BST2, BTAF1, BTBD1,
BTBD10, BTBD19, BTBD2, BTBD3, BTBD6, BTBD8, BTC, BTF3, BTF3L4, BTG2, BTG3, BTK, BTN2A2, BTN3A2, BTNL8, BTNL9, BTRC, BUB3, BUD13, BUD23, BUD31, BYSL, BZW1, BZW2, C10orf143,
C10orf53, C10orf90, C11orf24, C11orf52, C11orf65, C11orf68, C11orf71, C11orf91, C11orf96, C11orf98, C12orf43, C12orf57, C12orf76, C14orf119, C14orf180, C15orf40, C16orf46, C16orf86, C16orf95, C17orf100, C17orf58, C17orf75, C18orf21, C18orf32, C18orf54,
C19orf12, C19orf25, C19orf33, C19orf44, C19orf47, C19orf48P, C19orf53, C19orf73, C19orf81, C1D, C1GALT1, C1GALT1C1, C1GALT1C1L, C1orf105, C1orf116, C1orf122, C1orf159, C1orf174, C1orf198, C1orf21, C1orf210, C1orf216, C1orf226, C1orf232, C1orf35,
C1orf50, C1orf52, C1orf56, C1orf74, C1QBP, C1QTNF1, C1QTNF6, C1QTNF9, C1QTNF9B, C1RL, C2, C20orf202, C21orf58, C21orf91, C22orf46P, C2CD2, C2CD2L, C2CD3, C2CD4C, C2CD5, C2orf15, C2orf42, C2orf68, C2orf72, C2orf76,
C2orf81, C2orf92, C3AR1, C3orf38, C3orf62, C3orf80, C3orf86P, C4BPA, C4orf33, C4orf36, C4orf46, C4orf54, C5orf22, C5orf24, C5orf34, C5orf47, C5orf63, C6orf120, C6orf136, C6orf47, C6orf52, C6orf62, C6orf89, C7orf25, C8G,
C8orf33, C8orf34, C8orf44, C8orf48, C8orf58, C8orf76, C8orf82, C9, C9orf152, C9orf40, C9orf43, C9orf72, C9orf78, CA11, CA13, CA14, CA5B, CA8, CAAP1, CAB39, CAB39L, CABCOCO1, CABIN1, CABLES1, CABLES2,
CABP1, CABP4, CACHD1, CACNA1C, CACNA1D, CACNA1E, CACNA1F, CACNA1G, CACNA1S, CACNA2D1, CACNA2D3, CACNA2D4, CACNB1, CACNB3, CACNB4, CACNG8, CACTIN, CACYBP, CADM1, CADM2, CADPS2, CAGE1, CALCRL, CALD1, CALHM2,
CALHM6, CALM1, CALM2, CALM3, CALR3, CALU, CAMK1D, CAMK2D, CAMK2N1, CAMK2N2, CAMK4, CAMKK1, CAMKK2, CAMKMT, CAMP, CAMSAP1, CAMSAP2, CAMTA1, CAMTA2, CANT1, CANX, CAP1, CAP2, CAPG, CAPN1,
CAPN10, CAPN12, CAPN13, CAPN14, CAPN15, CAPN2, CAPN3, CAPN8, CAPNS1, CAPRIN1, CAPRIN2, CAPS2, CAPZA1, CAPZA2, CAPZB, CARD10, CARD19, CARD8, CARD9, CARF, CARHSP1, CARINH, CARMIL1, CARMIL2, CARNMT1,
CARS1, CARS2, CASC3, CASD1, CASKIN2, CASP12, CASP2, CASP3, CASP4, CASP7, CASP8, CASP9, CAST, CASTOR1, CASZ1, CAT, CATSPER1, CATSPERD, CATSPERG, CATSPERT, CAVIN2, CAVIN3, CBARP, CBFA2T2, CBFA2T3,
CBFB, CBL, CBLC, CBLL1, CBLN3, CBR1, CBR4, CBX2, CBX3, CBX4, CBX5, CBX7, CBX8, CC2D1A, CC2D1B, CC2D2A, CCAR1, CCAR2, CCDC102A, CCDC102B, CCDC106, CCDC107, CCDC117, CCDC12, CCDC121,
CCDC122, CCDC125, CCDC126, CCDC13, CCDC134, CCDC136, CCDC137, CCDC14, CCDC140, CCDC142, CCDC148, CCDC15, CCDC150, CCDC157, CCDC159, CCDC160, CCDC171, CCDC174, CCDC183, CCDC184, CCDC190, CCDC194, CCDC22, CCDC24, CCDC25,
CCDC28A, CCDC28A-AS1, CCDC28B, CCDC30, CCDC33, CCDC34, CCDC38, CCDC39, CCDC40, CCDC42, CCDC47, CCDC50, CCDC51, CCDC57, CCDC59, CCDC61, CCDC62, CCDC66, CCDC68, CCDC7, CCDC71, CCDC71L, CCDC74A, CCDC74B, CCDC77,
CCDC78, CCDC8, CCDC82, CCDC83, CCDC85B, CCDC85C, CCDC86, CCDC88A, CCDC88B, CCDC88C, CCDC9, CCDC90B, CCDC91, CCDC92, CCDC93, CCDC97, CCDC9B, CCER1, CCL2, CCL27, CCL28, CCM2, CCN2, CCN5, CCNA1,
CCNA2, CCNB1, CCNB1IP1, CCNB3, CCNC, CCND2, CCND3, CCNDBP1, CCNE1, CCNE2, CCNG2, CCNH, CCNI, CCNJ, CCNJL, CCNK, CCNL1, CCNL2, CCNO, CCNQ, CCNT1, CCNT2, CCNYL1, CCP110, CCPG1,
CCR1, CCR7, CCRL2, CCSAP, CCSER2, CCT2, CCT4, CCT5, CCT6A, CCT6B, CCT7, CCT8, CCZ1, CCZ1B, CD151, CD163L1, CD164, CD22, CD226, CD248, CD276, CD2AP, CD2BP2, CD33, CD34,
CD37, CD3D, CD3G, CD46, CD47, CD58, CD6, CD63, CD68, CD69, CD70, CD72, CD81, CD82, CD83, CD9, CD96, CD99, CDC123, CDC14A, CDC14B, CDC16, CDC20, CDC23, CDC25B,
CDC25C, CDC27, CDC34, CDC37, CDC37L1, CDC40, CDC42, CDC42BPA, CDC42BPB, CDC42BPG, CDC42EP1, CDC42EP2, CDC42EP4, CDC42EP5, CDC42SE1, CDC42SE2, CDC45, CDC50A, CDC7, CDC73, CDCA2, CDCA3, CDCA5, CDCA7L, CDCA8,
CDCP1, CDH1, CDH11, CDH2, CDH22, CDH26, CDH8, CDHR2, CDHR3, CDIP1, CDIPT, CDK1, CDK10, CDK11A, CDK11B, CDK12, CDK13, CDK16, CDK17, CDK18, CDK19, CDK2, CDK20, CDK2AP1, CDK2AP2,
CDK4, CDK5, CDK5R1, CDK5RAP1, CDK5RAP2, CDK5RAP3, CDK6, CDK7, CDK9, CDKAL1, CDKL1, CDKL3, CDKN1A, CDKN1B, CDKN2A, CDKN2AIP, CDKN2C, CDKN3, CDNF, CDPF1, CDR2, CDT1, CDV3, CDYL2, CEACAM16,
CEACAM18, CEACAM20, CEBPA, CEBPD, CEBPZ, CECR2, CELF1, CELSR2, CELSR3, CEMIP2, CEMP1, CENATAC, CENPA, CENPB, CENPC, CENPF, CENPH, CENPL, CENPO, CENPP, CENPQ, CENPS, CENPS-CORT, CENPT, CENPU,
CENPX, CEP104, CEP112, CEP120, CEP131, CEP135, CEP164, CEP170, CEP170B, CEP19, CEP20, CEP250, CEP290, CEP295, CEP350, CEP41, CEP43, CEP44, CEP55, CEP57, CEP57L1, CEP63, CEP68, CEP76, CEP85L,
CEP89, CEP95, CEP97, CEPT1, CERCAM, CERKL, CERS2, CERS5, CERT1, CES2, CETP, CFAP107, CFAP119, CFAP184, CFAP20, CFAP206, CFAP210, CFAP221, CFAP251, CFAP263, CFAP276, CFAP298, CFAP298-TCP10L, CFAP300, CFAP36,
CFAP410, CFAP418, CFAP43, CFAP52, CFAP53, CFAP57, CFAP58, CFAP61, CFAP68, CFAP91, CFAP92, CFAP97, CFDP1, CFH, CFL1, CFLAR, CGB7, CGGBP1, CGNL1, CGRRF1, CHAC1, CHAF1A, CHAMP1, CHCHD2, CHCHD3,
CHCHD5, CHCHD7, CHCT1, CHD1, CHD1L, CHD2, CHD3, CHD4, CHD7, CHD8, CHD9, CHEK1, CHEK2, CHERP, CHFR, CHGB, CHIC2, CHID1, CHIT1, CHKB, CHLSN, CHM, CHML, CHMP1A, CHMP1B,
CHMP2A, CHMP2B, CHMP3, CHMP4A, CHMP4B, CHMP4C, CHMP5, CHMP6, CHMP7, CHN2, CHODL, CHORDC1, CHP1, CHPF, CHPF2, CHRAC1, CHRNA5, CHRNB1, CHRNE, CHST10, CHST11, CHST14, CHST2, CHST8, CHSY1,
CHSY3, CHTF18, CHTF8, CHTOP, CHUK, CHURC1, CHURC1-FNTB, CIAO1, CIAO2A, CIAO2B, CIAO3, CIAPIN1, CIB1, CIB2, CIC, CIDEB, CILK1, CIMIP1, CIMIP2C, CIMIP5, CINP, CIP2A, CIPC, CIRBP, CIRSR,
CISD1, CISD2, CISD3, CISH, CIT, CITED1, CITED2, CITED4, CIZ1, CKB, CKLF, CKLF-CMTM1, CKMT2, CKS1B, CKS2, CLASP1, CLASP2, CLASRP, CLBA1, CLCC1, CLCF1, CLCN2, CLCN3, CLCN6, CLDN10,
CLDN12, CLDN15, CLDN2, CLDN23, CLDN4, CLDN6, CLDN7, CLDND1, CLDND2, CLEC11A, CLEC16A, CLEC2D, CLEC3B, CLGN, CLHC1, CLIC1, CLIC2, CLIC4, CLINT1, CLIP2, CLIP4, CLK1, CLK2, CLK3, CLN3,
CLN5, CLN6, CLN8, CLNS1A, CLOCK, CLP1, CLPB, CLPP, CLPTM1, CLPTM1L, CLPX, CLSTN1, CLSTN3, CLTA, CLTB, CLTC, CLTCL1, CLUL1, CLVS1, CMAS, CMBL, CMC1, CMIP, CMKLR2, CMPK1,
CMPK2, CMSS1, CMTM3, CMTM4, CMTM6, CMTM7, CMTM8, CMTR1, CMTR2, CNBD2, CNDP2, CNEP1R1, CNGA1, CNIH1, CNIH3, CNKSR1, CNN2, CNN3, CNNM2, CNNM3, CNOT10, CNOT11, CNOT12, CNOT2, CNOT6,
CNOT7, CNOT8, CNPPD1, CNPY4, CNRIP1, CNST, CNTN2, CNTN4, CNTN5, CNTNAP2, CNTRL, CNTROB, COA1, COA4, COA5, COA6, COA8, COASY, COBL, COBLL1, COCH, COG1, COG2, COG3, COG4,
COG6, COG7, COG8, COIL, COL12A1, COL13A1, COL14A1, COL16A1, COL18A1, COL1A1, COL20A1, COL21A1, COL4A2, COL5A1, COL6A2, COL7A1, COL8A1, COL9A2, COLEC10, COLGALT1, COMMD1, COMMD10, COMMD2, COMMD3-BMI1, COMMD4,
COMMD5, COMMD6, COMMD7, COMMD8, COMT, COMTD1, COP1, COPA, COPB1, COPB2, COPE, COPG1, COPG2, COPS2, COPS3, COPS4, COPS5, COPS6, COPS7A, COPS7B, COPS8, COPS9, COPZ2, COQ10A, COQ10B,
COQ3, COQ4, COQ5, COQ6, COQ7, COQ8A, COQ8B, COQ9, CORO1B, CORO1C, CORO2A, CORO2B, CORO7, CORO7-PAM16, COTL1, COX10, COX14, COX15, COX16, COX17, COX18, COX19, COX20, COX4I1, COX5A,
COX5B, COX6A1, COX6B1, COX6B2, COX6C, COX7A1, COX7A2, COX7A2L, COX7C, COX8A, COXFA4, COXFA4L2, CP, CPA4, CPAP, CPD, CPEB1, CPEB2, CPEB3, CPEB4, CPLANE2, CPLX2, CPNE1, CPNE2, CPNE7,
CPNE8, CPOX, CPPED1, CPQ, CPS1, CPSF1, CPSF3, CPSF4, CPSF6, CPSF7, CPT1C, CPT2, CPTP, CPVL, CPXM2, CR1L, CRABP2, CRACR2A, CRACR2B, CRADD, CRAMP1, CRAT, CRB3, CRBN, CRCP,
CREB1, CREB3, CREB3L1, CREB3L2, CREB3L4, CREB5, CREBL2, CREBRF, CREBZF, CREG2, CRELD1, CRELD2, CREM, CRIM1, CRIP2, CRIPAK, CRIPT, CRIPTO, CRISP3, CRK, CRKL, CRLF1, CRLF3, CRLS1, CRNKL1,
CROCC, CROT, CRTAP, CRTC2, CRTC3, CRY2, CRYBA2, CRYBG1, CRYBG2, CRYGS, CRYL1, CRYM, CRYZ, CS, CSAD, CSAG1, CSF1R, CSF2, CSF3R, CSGALNACT1, CSGALNACT2, CSK, CSKMT, CSMD3, CSNK1A1,
CSNK1D, CSNK1E, CSNK1G1, CSNK1G2, CSNK1G3, CSNK2A1, CSNK2A2, CSNK2B, CSPG4, CSPP1, CSRNP1, CSRNP2, CSRNP3, CSRP1, CSRP2, CST3, CST7, CSTB, CSTF2, CSTF2T, CSTF3, CSTPP1, CT62, CTBP1, CTBP2,
CTC1, CTCF, CTDNEP1, CTDP1, CTDSP1, CTDSP2, CTDSPL, CTDSPL2, CTHRC1, CTIF, CTNNA1, CTNNB1, CTNNBIP1, CTNNBL1, CTNS, CTR9, CTSA, CTSB, CTSC, CTSD, CTSL, CTSO, CTSV, CTSZ, CTTN,
CTTNBP2, CTTNBP2NL, CTU1, CTXN1, CTXN2, CTXN3, CUEDC1, CUL1, CUL2, CUL3, CUL4A, CUL4B, CUL5, CUL7, CUL9, CUTA, CUTC, CUX1, CWC22, CWC25, CWC27, CWF19L1, CWF19L2, CWH43, CXADR,
CXCL1, CXCL13, CXCL2, CXCL8, CXorf38, CXorf65, CXXC1, CXXC4, CXXC5, CYB561, CYB561A3, CYB561D1, CYB561D2, CYB5A, CYB5B, CYB5D1, CYB5D2, CYB5R1, CYB5R2, CYB5R3, CYB5R4, CYBA, CYBC1, CYC1, CYFIP1,
CYFIP2, CYGB, CYLD, CYP11A1, CYP1A1, CYP20A1, CYP26B1, CYP27A1, CYP2E1, CYP39A1, CYP46A1, CYP4B1, CYP4F11, CYP4F8, CYP4V2, CYP51A1, CYREN, CYRIB, CYSLTR1, CYSRT1, CYSTM1, CYTH2, CYTH4, CZIB, D2HGDH,
DAAM1, DAAM2, DAB1, DAB2, DAB2IP, DACH1, DAD1, DAGLA, DAGLB, DALRD3, DAND5, DAO, DAP, DAP3, DAPK1, DAPK2, DAPK3, DARS1, DARS2, DAXX, DAZAP1, DAZAP2, DBF4, DBF4B, DBI,
DBNDD1, DBNDD2, DBNL, DBP, DBR1, DBT, DCAF1, DCAF11, DCAF12, DCAF13, DCAF15, DCAF16, DCAF17, DCAF4, DCAF5, DCAF6, DCAF7, DCAKD, DCBLD2, DCDC2, DCK, DCLK1, DCLRE1A, DCLRE1B, DCLRE1C,
DCP1A, DCP1B, DCP2, DCPH1, DCST2, DCTD, DCTN2, DCTN4, DCTN5, DCTN6, DCTPP1, DCUN1D1, DCUN1D2, DCUN1D3, DCUN1D5, DCXR, DDA1, DDAH1, DDAH2, DDB1, DDB2, DDHD1, DDHD2, DDI2, DDIAS,
DDIT3, DDIT4, DDOST, DDR1, DDX1, DDX11, DDX17, DDX18, DDX19A, DDX19B, DDX20, DDX21, DDX23, DDX24, DDX25, DDX27, DDX31, DDX39A, DDX39B, DDX3X, DDX3Y, DDX41, DDX42, DDX46, DDX47,
DDX49, DDX5, DDX50, DDX54, DDX55, DDX56, DDX59, DDX6, DDX60, DDX60L, DEAF1, DECR1, DEDD, DEDD2, DEF6, DEF8, DEGS2, DEK, DELE1, DELEC1, DEMA1, DENND10, DENND1A, DENND1B, DENND2A,
DENND2B, DENND2D, DENND3, DENND4B, DENND4C, DENND5B, DENND6A, DENND6B, DENR, DEPDC1B, DEPDC4, DEPDC5, DEPP1, DERA, DERL1, DERL2, DERPC, DESI1, DESI2, DET1, DEXI, DFFA, DFFB, DGCR6L, DGCR8,
DGKA, DGKD, DGKE, DGKG, DGKH, DGKI, DGKQ, DGKZ, DGLUCY, DGUOK, DHCR7, DHDDS, DHFR, DHFR2, DHODH, DHPS, DHRS1, DHRS11, DHRS12, DHRS13, DHRS3, DHRS4, DHRS7B, DHRSX, DHTKD1,
DHX15, DHX16, DHX30, DHX32, DHX33, DHX34, DHX36, DHX38, DHX40, DHX8, DHX9, DIABLO, DIAPH1, DIAPH3, DICER1, DIDO1, DIO1, DIP2A, DIP2B, DIP2C, DIPK1A, DIPK2A, DIS3, DIS3L, DIS3L2,
DISC1, DISP2, DISP3, DIXDC1, DKK2, DKKL1, DLC1, DLD, DLEC1, DLEU1, DLG1, DLG2, DLG4, DLG5, DLGAP4, DLL1, DLST, DLX1, DLX4, DLX6, DMAC2, DMAC2L, DMAP1, DMC1, DMD,
DMGDH, DMKN, DMPK, DMRT2, DMTF1, DMTN, DMWD, DMXL1, DNA2, DNAAF10, DNAAF19, DNAAF5, DNAAF8, DNAAF9, DNAH11, DNAH12, DNAH14, DNAH2, DNAH3, DNAH5, DNAH6, DNAH7, DNAH8, DNAI1, DNAI4,
DNAI7, DNAJA1, DNAJA2, DNAJA3, DNAJB1, DNAJB12, DNAJB14, DNAJB2, DNAJB6, DNAJB9, DNAJC1, DNAJC10, DNAJC11, DNAJC14, DNAJC16, DNAJC17, DNAJC19, DNAJC2, DNAJC21, DNAJC24, DNAJC25, DNAJC25-GNG10, DNAJC28, DNAJC3, DNAJC30,
DNAJC4, DNAJC5, DNAJC6, DNAJC7, DNAL1, DNASE1, DNASE2B, DNLZ, DNM1, DNM1L, DNM2, DNMBP, DNMT1, DNMT3A, DNMT3B, DNPEP, DNTTIP1, DNTTIP2, DOC2A, DOCK1, DOCK10, DOCK11, DOCK4, DOCK5, DOCK6,
DOCK7, DOCK8, DOCK9, DOK1, DOK4, DOK6, DOK7, DOP1A, DOP1B, DORIP1, DPAGT1, DPCD, DPEP1, DPF1, DPF3, DPH1, DPH2, DPH3, DPH7, DPM1, DPM2, DPM3, DPP10, DPP3, DPP4,
DPP7, DPP8, DPP9, DPY19L1, DPY19L2, DPY19L3, DPY19L4, DPYD, DPYSL2, DPYSL4, DR1, DRAM1, DRAM2, DRAP1, DRC10, DRC11L, DRC2, DRC3, DRC4, DRC9, DRD2, DRD3, DRG2, DRGX, DROSHA,
DSCC1, DSCR4, DSCR8, DSE, DSP, DST, DSTYK, DTD1, DTD2, DTNA, DTNB, DTWD1, DTWD2, DTX2, DTX3L, DTYMK, DUS1L, DUS3L, DUSP1, DUSP10, DUSP12, DUSP13B, DUSP16, DUSP18, DUSP19,
DUSP4, DUSP5, DUSP6, DUSP8, DUSP9, DUT, DVL1, DVL3, DXO, DYM, DYNC1H1, DYNC1I1, DYNC1I2, DYNC1LI1, DYNC2H1, DYNC2I2, DYNC2LI1, DYNLL1, DYNLL2, DYNLRB2, DYNLT1, DYNLT2, DYNLT2B, DYNLT4, DYRK1A,
DYRK1B, DYRK2, DYRK3, DYRK4, DZIP1L, DZIP3, E2F2, E2F3, E2F4, E2F5, E2F6, E2F7, E4F1, EAF1, EAF2, EAPP, EARS2, EBAG9, EBF4, EBI3, EBNA1BP2, EBPL, ECD, ECE1, ECE2,
ECH1, ECHDC1, ECHDC2, ECI1, ECI2, ECM1, ECPAS, ECT2, EDA2R, EDC3, EDC4, EDEM1, EDEM2, EDEM3, EDN1, EDN2, EDN3, EDRF1, EEA1, EED, EEF1A1, EEF1AKMT2, EEF1AKMT4, EEF1AKMT4-ECE2, EEF1B2,
EEF1D, EEF1E1, EEF1E1-BLOC1S5, EEF1G, EEF2, EEF2K, EEF2KMT, EEFSEC, EEIG2, EEPD1, EFCAB11, EFCAB14, EFCAB6, EFCAB7, EFEMP2, EFHB, EFHC1, EFHD2, EFL1, EFNA1, EFNA3, EFNA5, EFNB2, EFNB3, EFR3B,
EFTUD2, EGFL7, EGFR, EGLN2, EGLN3, EGR1, EGR4, EHBP1, EHBP1L1, EHD1, EHD2, EHD3, EHD4, EHHADH, EHMT1, EHMT2, EI24, EIF1, EIF1AD, EIF1AY, EIF1B, EIF2A, EIF2AK1, EIF2AK2, EIF2AK3,
EIF2AK4, EIF2B1, EIF2B2, EIF2B3, EIF2B4, EIF2B5, EIF2D, EIF2S1, EIF2S2, EIF2S3, EIF3A, EIF3B, EIF3D, EIF3F, EIF3G, EIF3H, EIF3I, EIF3J, EIF3K, EIF3L, EIF3M, EIF4A1, EIF4A2, EIF4B, EIF4E,
EIF4E2, EIF4E3, EIF4EBP1, EIF4EBP2, EIF4EBP3, EIF4ENIF1, EIF4G1, EIF4G2, EIF5, EIF5A, EIF5A2, EIF5B, EIF6, EIPR1, ELAC1, ELAC2, ELAPOR1, ELAVL1, ELAVL2, ELAVL3, ELF1, ELF2, ELF3, ELK1, ELK3,
ELK4, ELMO1, ELMO2, ELMO3, ELMOD2, ELMOD3, ELN, ELOA, ELOB, ELOC, ELOF1, ELOVL1, ELOVL3, ELOVL5, ELOVL6, ELOVL7, ELP1, ELP2, ELP3, ELP5, ELP6, EMB, EMC1, EMC2, EMC3,
EMC4, EMC6, EMC7, EMC8, EMC9, EMCN, EME1, EME2, EMG1, EMILIN1, EMILIN2, EML1, EML2, EML3, EML4, EML6, EMP2, EN1, ENAH, ENC1, ENDOD1, ENDOU, ENDOV, ENG, ENKD1,
ENO1, ENO3, ENOPH1, ENOSF1, ENOX1, ENOX2, ENPP3, ENSA, ENTPD2, ENTPD4, ENTPD5, ENTPD6, ENTPD7, ENTR1, ENTREP3, ENY2, EOGT, EOLA1, EOLA2, EOMES, EP300, EP400, EPB41, EPB41L1, EPB41L2,
EPB41L4B, EPB41L5, EPC1, EPC2, EPCAM, EPDR1, EPG5, EPHA1, EPHA2, EPHA4, EPHB4, EPHB6, EPHX1, EPM2A, EPM2AIP1, EPN1, EPN3, EPOR, EPPK1, EPS15, EPS15L1, EPS8, EPS8L2, ERAP1, ERBB2,
ERBB3, ERBIN, ERC1, ERC2, ERCC1, ERCC3, ERCC5, ERCC6, ERCC6L2, EREG, ERF, ERFL, ERG28, ERGIC1, ERGIC3, ERH, ERI1, ERI2, ERICH1, ERICH3, ERICH6, ERLEC1, ERLIN1, ERLIN2, ERMARD,
ERMP1, ERN1, ERO1A, ERO1B, ERP27, ERP29, ERP44, ERRFI1, ERV3-1, ERVFRD-1, ERVK3-1, ESCO1, ESF1, ESPN, ESR2, ESRP1, ESRP2, ESRRA, ESYT1, ESYT2, ESYT3, ETAA1, ETF1, ETFA, ETFB,
ETFBKMT, ETFDH, ETFRF1, ETHE1, ETS1, ETS2, ETV1, ETV2, ETV3, ETV4, ETV6, EVA1B, EVA1C, EVC, EVC2, EVI2A, EVI2B, EXD1, EXD2, EXD3, EXO1, EXOC1, EXOC2, EXOC3, EXOC3L1,
EXOC3L2, EXOC3L4, EXOC4, EXOC5, EXOC7, EXOC8, EXOG, EXOSC1, EXOSC3, EXOSC4, EXOSC5, EXOSC6, EXOSC8, EXT1, EXT2, EXTL2, EXTL3, EYA1, EYA2, EYA3, EYS, EZH2, EZR, F11R, F12,
F13A1, F2, F2RL1, F2RL2, F2RL3, F7, F8, FA2H, FAABTP, FAAH, FAAP100, FAAP20, FAAP24, FABP5, FADD, FADS1, FADS2, FAF1, FAF2, FAH, FAM110A, FAM110B, FAM110C, FAM111A, FAM111B,
FAM114A2, FAM117A, FAM120A, FAM120AOS, FAM120B, FAM124B, FAM131A, FAM131B, FAM133B, FAM13A, FAM13B, FAM13C, FAM149B1, FAM151A, FAM161B, FAM163A, FAM167A, FAM167B, FAM168A, FAM168B, FAM169A, FAM171A2, FAM171B, FAM174A, FAM174B,
FAM174C, FAM177A1, FAM181B, FAM187A, FAM193A, FAM199X, FAM204A, FAM20B, FAM20C, FAM217B, FAM219A, FAM219B, FAM221B, FAM222A, FAM222B, FAM227A, FAM227B, FAM228B, FAM234A, FAM241B, FAM32A, FAM3A, FAM3C, FAM43A, FAM47E,
FAM50B, FAM53B, FAM76A, FAM76B, FAM78A, FAM81A, FAM86C1P, FAM89A, FAM89B, FAM8A1, FAM91A1, FAM9B, FAN1, FANCC, FANCD2, FANCE, FANCG, FANCI, FANCL, FANCM, FANK1, FAR2, FARP1, FARP2, FARSA,
FAS, FASN, FASTK, FASTKD1, FASTKD3, FASTKD4, FASTKD5, FAT1, FAT4, FAU, FAXC, FAXDC2, FBF1, FBH1, FBL, FBLIM1, FBLN1, FBLN7, FBN2, FBRS, FBRSL1, FBXL12, FBXL13, FBXL14, FBXL16,
FBXL17, FBXL18, FBXL19, FBXL3, FBXL4, FBXL5, FBXL6, FBXL8, FBXL9P, FBXO11, FBXO15, FBXO21, FBXO22, FBXO24, FBXO25, FBXO28, FBXO3, FBXO30, FBXO31, FBXO32, FBXO33, FBXO34, FBXO36, FBXO38, FBXO4,
FBXO41, FBXO42, FBXO44, FBXO45, FBXO46, FBXO5, FBXO7, FBXO8, FBXO9, FBXW10B, FBXW11, FBXW2, FBXW4, FBXW5, FBXW7, FBXW8, FBXW9, FCF1, FCGR2A, FCGRT, FCHO1, FCHO2, FCHSD1, FCHSD2, FCRLB,
FCSK, FDFT1, FDPS, FDX1, FDXACB1, FDXR, FEM1A, FEM1B, FEN1, FER, FER1L5, FERMT2, FERMT3, FERRY3, FEV, FEZ2, FFAR2, FFAR3, FFAR4, FGD4, FGF1, FGF11, FGF18, FGF19, FGF9,
FGFR1OP2, FGFR4, FGFRL1, FGGY, FGL2, FH, FHDC1, FHIP1A, FHIP1B, FHIP2A, FHIT, FHL1, FHL2, FHL3, FHOD1, FHOD3, FIBCD1, FIBP, FICD, FIG4, FIMP1, FIP1L1, FIRRM, FIS1, FITM2,
FIZ1, FJX1, FKBP10, FKBP14, FKBP15, FKBP1A, FKBP1B, FKBP2, FKBP3, FKBP5, FKBP7, FKBP8, FKBP9, FKRP, FKTN, FLAD1, FLCN, FLI1, FLII, FLNC, FLOT1, FLOT2, FLT3LG, FLT4, FLVCR1,
FLVCR2, FMC1, FMN1, FMNL1, FMNL3, FMO4, FMO5, FMR1, FN1, FN3K, FN3KRP, FNBP1, FNBP4, FNDC11, FNDC3A, FNDC3B, FNDC8, FNIP2, FNTA, FNTB, FOCAD, FOLH1, FOLR3, FOS, FOSL2,
FOXA1, FOXA2, FOXA3, FOXC1, FOXD3, FOXF1, FOXH1, FOXJ3, FOXK1, FOXK2, FOXL1, FOXL2, FOXL2NB, FOXM1, FOXN2, FOXN3, FOXO1, FOXO3, FOXP1, FOXP2, FOXP4, FOXRED1, FPGS, FPGT, FPR1,
FRA10AC1, FRAS1, FRAT1, FRAT2, FREM1, FRG1, FRK, FRMD4A, FRMD4B, FRMD6, FRMD7, FRMD8, FRRS1, FRS2, FRS3, FRY, FRYL, FSAF1, FSIP1, FST, FTCD, FTH1, FTL, FTO, FTSJ1,
FTSJ3, FUBP3, FUCA1, FUCA2, FUNDC2, FUOM, FURIN, FUT3, FUT4, FUT5, FUT7, FUT8, FUZ, FXN, FXR2, FXYD3, FXYD5, FYCO1, FYN, FYRD1, FYTTD1, FZD1, FZD3, FZD4, FZD5,
FZD6, FZD7, FZD8, FZD9, FZR1, G0S2, G2E3, G3BP1, G3BP2, G6PC3, G6PD, GAA, GAB1, GAB2, GABARAP, GABARAPL2, GABBR1, GABBR2, GABPA, GABPB1, GABPB2, GABRA1, GABRB3, GABRE, GABRR1,
GAD1, GADD45A, GADD45B, GADD45GIP1, GAK, GALE, GALK1, GALK2, GALNS, GALNT1, GALNT10, GALNT12, GALNT17, GALNT18, GALNT2, GALNT3, GALNT4, GALNT7, GALNT8, GALT, GAN, GANAB, GANC, GAPDH, GAPVD1,
GAR1, GAREM2, GARNL3, GARRE1, GARS1, GART, GAS1, GAS2, GAS2L1, GAS7, GASK1B, GATA3, GATA6, GATAD1, GATAD2A, GATAD2B, GATB, GATC, GATD1, GATM, GBA1, GBA2, GBE1, GBGT1, GBP3,
GBX2, GCA, GCAT, GCC2, GCFC2, GCHFR, GCLC, GCLM, GCN1, GCSH, GDAP1, GDAP2, GDE1, GDF11, GDF15, GDF6, GDF9, GDI2, GDPD5, GDPGP1, GEMIN4, GEMIN5, GEMIN6, GEMIN7, GEMIN8,
GEN1, GET4, GFAP, GFER, GFI1B, GFM1, GFM2, GFOD2, GFPT1, GFPT2, GFUS, GFY, GGA1, GGACT, GGCT, GGCX, GGH, GGNBP2, GGPS1, GGT1, GGT7, GHDC, GHITM, GHR, GHRHR,
GHRL, GID8, GIGYF2, GIMAP2, GIN1, GINS1, GINS2, GINS3, GIPC1, GIPR, GIT1, GIT2, GJA5, GJB1, GJB2, GJC1, GJC2, GJC3, GK, GKAP1, GLB1L, GLCCI1, GLDC, GLE1, GLI1,
GLI2, GLI3, GLI4, GLIPR1L2, GLIPR2, GLIS2, GLMN, GLO1, GLOD5, GLP2R, GLRX, GLRX2, GLRX3, GLS2, GLT8D1, GLTP, GLUD1, GLUD2, GLUL, GLYAT, GLYCTK, GLYR1, GM2A, GMCL1, GMDS,
GMEB1, GMEB2, GMFB, GMFG, GMIP, GMPR, GMPR2, GMPS, GNA11, GNA12, GNA13, GNAI2, GNAI3, GNAO1, GNAQ, GNAS, GNAT2, GNAZ, GNB1, GNB1L, GNB2, GNB4, GNB5, GNG12, GNG2,
GNG3, GNG4, GNL1, GNL2, GNL3, GNL3L, GNMT, GNPAT, GNPDA1, GNPDA2, GNPNAT1, GNPTAB, GNPTG, GNS, GOLGA1, GOLGA2, GOLGA3, GOLGA4, GOLGA5, GOLGA7, GOLGA8B, GOLGB1, GOLIM4, GOLM1, GOLM2,
GOLPH3, GOLT1A, GOLT1B, GON4L, GON7, GORAB, GORASP1, GORASP2, GOSR1, GOSR2, GOT1, GOT2, GP6, GPAA1, GPALPP1, GPANK1, GPAT3, GPATCH11, GPATCH2, GPATCH2L, GPATCH4, GPATCH8, GPBAR1, GPBP1L1, GPC1
